Organism: Caenorhabditis elegans
Source: Gene Ontology annotations
Aspect: molecular function
Evidence codes: IBA biological aspect of ancestor; IEA electronic annotation

Genes annotated directly (1):
- R53.5 (Peroxiredoxin-like 2A): enables, IBA

Genes annotated directly: enables, IEA (6):
trxr-2, dld-1, prdx-6, trxr-1, prdx-3, prdx-2

Further genes annotated to more specific terms (42):
- ctl-1 (Catalase-2)
- ctl-3 (Catalase)
- gpx-7 (Glutathione peroxidase)
- gpx-6 (Glutathione peroxidase)
- gstk-1 (Glutathione S-transferase kappa 1)
- gpx-1 (Glutathione peroxidase 1)
- gst-44 (Glutathione S-transferase omega)
- skpo-3 (peroxidase)
- gpx-4 (Glutathione peroxidase)
- sod-3 (Superoxide dismutase)
- gsr-1 (Glutathione reductase, mitochondrial)
- gstk-2 (Glutathione s-transferase kappa 2)
- skpo-1 (Peroxidase skpo-1)
- sod-5 (Superoxide dismutase)
- hpx-2 (Heme peroxidase 2 light chain)
- ctl-2 (Peroxisomal catalase 1)
- K10B4.1 (Peroxidase)
- gst-20 (glutathione transferase)
- sod-1 (Superoxide dismutase)
- mlt-7 (Peroxidase mlt-7 light chain)
- duox-2 (NAD(P)H oxidase (H2O2-forming))
- C46A5.4 (Peroxidase)
- gpx-2 (Glutathione peroxidase;Glutathione peroxidase 2)
- skpo-2 (peroxidase)
- selt-1.2 (Thioredoxin reductase-like selenoprotein T homolog selt-1.2)
- gpx-5 (Glutathione peroxidase)
- selt-1.1 (Thioredoxin reductase-like selenoprotein T homolog selt-1.1)
- R08F11.7 (Peroxidase)
- gst-6 (putative glutathione S-transferase 6)
- T06D8.10 (Peroxidase)
- pxn-1 (Peroxidasin homolog pxn-1)
- pxn-2 (Peroxidasin homolog pxn-2)
- T07E3.3 (DSBA-like thioredoxin domain-containing protein)
- sod-2 (Superoxide dismutase)
- sod-4 (Extracellular superoxide dismutase;Superoxide dismutase)
- gsto-2 (putative glutathione transferase omega-2)
- gsto-1 (Glutathione transferase omega-1)
- bli-3 (Dual oxidase 1)
- gsto-3 (GST N-terminal domain-containing protein;Glutathione-dependent dehydroascorbate reductase)
- C02D5.4 (Glutathione S-transferase omega)
- gpx-3 (Glutathione peroxidase 3)
- gst-36 (putative glutathione S-transferase gst-36)

GO term: antioxidant activity
Inhibition of the reactions brought about by dioxygen (O2) or peroxides. Usually the antioxidant is effective because it can itself be more easily oxidized than the substance protected. The term is often applied to components that can trap free radicals, thereby breaking the chain reaction that normally leads to extensive biological damage.
Identifier: GO:0016209
Parent terms: is a molecular_function
Child terms with annotated genes: glutathione-disulfide reductase (NADPH) activity (2); peroxidase activity (32); superoxide dismutase activity (5); thioredoxin-disulfide reductase (NADPH) activity (4); glutathione dehydrogenase (ascorbate) activity (5)
